# Hidradenoma Papilliferum

Organism: Homo sapiens
Source: Harmonizome dataset DisGeNET Gene-Disease Associations
Set type: disease
Association: gene-disease associations curated from genetic association studies
Measurement: genetic association by data aggregation from genome-wide association and other genetic association studies

Genes (10):
PIK3CB, BRAF, PIK3CD, TP53, PIK3CG, CTNNB1, AKT1, PIK3CA, KIT, SOX10

Link: https://www.disgenet.org/browser/0/1/0/C0334348
